# craniodiaphyseal dysplasia

Organism: Xenopus tropicalis
Source: Alliance of Genome Resources disease annotations
Evidence codes: IEA electronic annotation

An osteosclerosis that results in increased calcium concentration located in skull which decreases the size of cranium foramina and cervical spinal canal.

Associated genes (1):
- axin1 (axin 1): implicated via orthology, IEA based on AXIN1 (Hsa)

Further genes annotated to more specific terms (1):
tmem53

Identifier: DOID:0080032
Parent terms: is a osteosclerosis; is a Craniofacial Abnormalities
Child terms with annotated genes: craniotubular dysplasia Ikegawa type (1)
